microRNA set: DN4 thymocyte differentiation (GO:1904157)
Species: Mus musculus
Database: miEAA, GO Annotations indirect mature

microRNAs (22):
- mmu-miR-105
- mmu-miR-129-1-3p
- mmu-miR-129-2-3p
- mmu-miR-150-5p
- mmu-miR-19b-3p
- mmu-miR-24-3p
- mmu-miR-291a-3p
- mmu-miR-294-3p
- mmu-miR-295-3p
- mmu-miR-301b-3p
- mmu-miR-302a-3p
- mmu-miR-302b-3p
- mmu-miR-302d-3p
- mmu-miR-3064-5p
- mmu-miR-3085-3p
- mmu-miR-3110-5p
- mmu-miR-324-3p
- mmu-miR-340-5p
- mmu-miR-5125
- mmu-miR-5127
- mmu-miR-541-5p
- mmu-miR-669b-5p
